# Proteins with Altered Expression in Cancer-Associated Evading of Growth Suppressors

Organism: Homo sapiens
Source: Enrichr library Elsevier Pathway Collection
Set type: genes taking part in a curated pathway
Resource: http://www.transgene.ru/disease-pathways/

Genes (58):
PTCH1, WWTR1, SMAD4, SFRP4, SPN, NEDD4, PTEN, NF2, LATS1, NFKBIA, GNA11, ILK, GPC3, CYLD, PAWR, SFRP2, SCRIB, WIF1, SMAD3, APC, SAV1, NF1, WT1, TRAF3, RASSF3,
SFRP1, CDC73, TNFAIP3, TGFBR1, SUFU, AXIN2, SMAD2, MOB1A, PTCH2, TEAD4, RASSF6, SFRP5, XAF1, RASSF1, INPP4B, NFKBIE, PREX2, STK11, LATS2, TSC1, GNAQ, STK4, CTNNA1, MEN1, RASSF2,
AXIN1, TGFBR2, FAF1, STK3, BMI1, CDH1, FLCN, YAP1
